# ZIK1 (zinc finger protein interacting with K protein 1)

Organism: Homo sapiens
Source: TransmiR v3, ChIP-seq

Level 1: binding at a predicted promoter (17):
- hsa-mir-1302-10
- hsa-mir-6728
- hsa-mir-6859-2
- hsa-mir-26a-1
- hsa-mir-4440
- hsa-mir-6835
- hsa-mir-2467
- hsa-mir-8089
- hsa-mir-626
- hsa-mir-4441
- hsa-mir-4793
- hsa-mir-12136
- hsa-mir-4503
- hsa-mir-4485
- hsa-mir-7-3
- hsa-mir-340
- hsa-mir-1302-3

Level 2: binding at a promoter supported by high-throughput data (13):
- hsa-mir-1253
- hsa-mir-2909
- hsa-mir-3121
- hsa-mir-3680-1
- hsa-mir-4774
- hsa-mir-5000
- hsa-mir-5001
- hsa-mir-548am
- hsa-mir-6070
- hsa-mir-6512
- hsa-mir-6859-3
- hsa-mir-6866
- hsa-mir-762
